# protein splicing

Organism: Nakaseomyces glabratus CBS 138
Source: Gene Ontology annotations
Aspect: biological process
Evidence codes: IEA electronic annotation

The post-translational removal of peptide sequences from within a protein sequence.

Genes annotated directly (2):
- VMA1 (H(+)-transporting V1 sector ATPase subunit A): acts upstream of or within, IEA
- HO (Hop): acts upstream of or within, IEA

Identifier: GO:0030908
Parent terms: is a protein processing
Child terms with annotated genes: intein-mediated protein splicing (1)
